Organism: Homo sapiens
Source: Probes & Drugs

Targets (6):
- HTR1A (5-hydroxytryptamine receptor 1A): agonist; biochemical pActivity 7.22; cellular pActivity 7.21
- MTOR (mechanistic target of rapamycin kinase): cellular pActivity 4.63
- DRD2 (dopamine receptor D2): agonist; biochemical pActivity 6.65
- HTR7 (5-hydroxytryptamine receptor 7): agonist; biochemical pActivity 9.89; cellular pActivity 9.89
- HTR2A (5-hydroxytryptamine receptor 2A): agonist; biochemical pActivity 5.83
- LOXA: biochemical pActivity 4.94

Compound: LP-12
